# Mesothelial Cell Lung Mouse

Organism: Mus musculus
Source: Enrichr library CellMarker 2024
Set type: marker genes of a cell type
Resource: http://bio-bigdata.hrbmu.edu.cn/CellMarker/

Genes (9):
Upk3b, Rspo1, Nkain4, Cxcl13, Wt1, Lrch4, Gpm6a, Lgals2, Msln
